microRNA set: GO0017112 rab guanyl nucleotide exchange factor activity
Species: Mus musculus
Database: miEAA, miRWalk GO mature

microRNAs (1):
- mmu-miR-24-3p
